neuronal action potential propagation
Danio rerio, ZFIN single-gene phenotypes, by affected structure or process

The propagation of an action potential along an axon, away from the soma.

Identifier: GO:0019227
Parent terms: is a nervous system process; is a action potential propagation; part of transmission of nerve impulse
Aspect: biological process

Genes whose perturbation gives this phenotype (1):
- sv2a (synaptic vesicle glycoprotein 2A): (increased process quality) sv2a<lv105/lv105> (AB) ZDB-PUB-220611-12
